Organism: Homo sapiens
Source: Enrichr library Rare Diseases AutoRIF Gene Lists
Set type: genes associated with a disease
Resource: https://amp.pharm.mssm.edu/geneshot/

Genes (105):
PTS, CRP, FGFR4, SCN10A, ABR, HBA1, C5, RAB23, COL1A2, CASP8, SCN5A, PAX3, POLE, FGF4, FGF8, PALM, KCNH2, CACNA2D1, NODAL, CTH, TNF, CD34, GLI3, IL10, DAO,
BAD, CRH, CAD, FGF7, GRB2, FGF10, VIP, VIT, COL2A1, POLR1F, SCN1B, FGF1, RECQL4, FGF9, MBL2, OLAH, HDAC9, TCF12, SHH, PRKCA, BCR, CD19, FGF2, LUM, PRKN,
SOX9, FGFR3, NAV1, FGFR2, CHAT, CBL, INA, FGFR1, FMR1, APP, COL5A1, ACE, FERD3L, MSX2, MSX1, CD4, PTER, RUNX2, ALX4, TYR, TP63, DMBT1, WIF1, POMC, CASP3,
HP, HAND2, SRC, DLX5, CACNA1C, DSP, C6, TBX5, TWIST1, KY, EFNB1, SNX13, RECK, RBP4, POR, SCD, BMP2, MSC, GCK, BAX, EGFR, CD36, CASP9, IDE, TG,
C2, CACNB2, PELO, WNT3A, C3

Gene set: Pfeiffer syndrome
